Organism: Homo sapiens
Source: GenCC gene-disease validity submissions

Genes (1):
- RAD51C (RAD51 paralog C): definitive (autosomal dominant, ClinGen) PMID:20400963 PMID:22167183

Disease: RAD51C-related cancer predisposition
Identifier: MONDO:0700273
